Organism: Homo sapiens
Source: Harmonizome dataset CTD Gene-Disease Associations
Set type: disease
Association: gene-disease associations by manual literature curation
Measurement: association by literature curation

Genes (115):
- ABAT (4-aminobutyrate aminotransferase)
- CHST14 (carbohydrate sulfotransferase 14)
- KANSL1 (KAT8 regulatory NSL complex subunit 1)
- MECP2 (methyl-CpG binding protein 2)
- LETM1 (leucine zipper and EF-hand containing transmembrane protein 1)
- FOS (Fos proto-oncogene, AP-1 transcription factor subunit)
- CASP3 (caspase 3)
- MAPK3 (mitogen-activated protein kinase 3)
- TAC1 (tachykinin precursor 1)
- BAX (BCL2 associated X, apoptosis regulator)
- MAPK1 (mitogen-activated protein kinase 1)
- PRL (prolactin)
- BDNF (brain derived neurotrophic factor)
- GSK3B (glycogen synthase kinase 3 beta)
- TNF (tumor necrosis factor)
- PLAT (plasminogen activator, tissue type)
- CAT (catalase)
- CYP3A4 (cytochrome P450 family 3 subfamily A member 4)
- JUN (Jun proto-oncogene, AP-1 transcription factor subunit)
- PARP1 (poly(ADP-ribose) polymerase 1)
- IL6 (interleukin 6)
- SREBF1 (sterol regulatory element binding transcription factor 1)
- EGR1 (early growth response 1)
- FAS (Fas cell surface death receptor)
- BCL2 (BCL2 apoptosis regulator)
- CCNE1 (cyclin E1)
- AGT (angiotensinogen)
- SLC17A7 (solute carrier family 17 member 7)
- GRIA1 (glutamate ionotropic receptor AMPA type subunit 1)
- CREB1 (cAMP responsive element binding protein 1)
- SOD2 (superoxide dismutase 2)
- PPP1R1B (protein phosphatase 1 regulatory inhibitor subunit 1B)
- SLC22A2 (solute carrier family 22 member 2)
- CTNNB1 (catenin beta 1)
- IFNG (interferon gamma)
- OPRK1 (opioid receptor kappa 1)
- IL10 (interleukin 10)
- CDKN1A (cyclin dependent kinase inhibitor 1A)
- ICAM1 (intercellular adhesion molecule 1)
- ABCB1 (ATP binding cassette subfamily B member 1)
- JUNB (JunB proto-oncogene, AP-1 transcription factor subunit)
- GRIN2A (glutamate ionotropic receptor NMDA type subunit 2A)
- CXCL8 (C-X-C motif chemokine ligand 8)
- GRIN2B (glutamate ionotropic receptor NMDA type subunit 2B)
- OXT (oxytocin/neurophysin I prepropeptide)
- GJA1 (gap junction protein alpha 1)
- HIGD1A (HIG1 hypoxia inducible domain family member 1A)
- FOSB (FosB proto-oncogene, AP-1 transcription factor subunit)
- IL1A (interleukin 1 alpha)
- IL2 (interleukin 2)
- DUSP1 (dual specificity phosphatase 1)
- CRCP (CGRP receptor component)
- TH (tyrosine hydroxylase)
- DRD4 (dopamine receptor D4)
- LHB (luteinizing hormone subunit beta)
- PENK (proenkephalin)
- THBS1 (thrombospondin 1)
- DUSP6 (dual specificity phosphatase 6)
- GNAI2 (G protein subunit alpha i2)
- TP53 (tumor protein p53)
- TNFSF9 (TNF superfamily member 9)
- MAP2K2 (mitogen-activated protein kinase kinase 2)
- DRD2 (dopamine receptor D2)
- RRM2 (ribonucleotide reductase regulatory subunit M2)
- CDK2 (cyclin dependent kinase 2)
- CCND1 (cyclin D1)
- DRD1 (dopamine receptor D1)
- TRH (thyrotropin releasing hormone)
- ORC4 (origin recognition complex subunit 4)
- POMC (proopiomelanocortin)
- NFKB1 (nuclear factor kappa B subunit 1)
- HMGCS1 (3-hydroxy-3-methylglutaryl-CoA synthase 1)
- SMC6 (structural maintenance of chromosomes 6)
- SELL (selectin L)
- AKT1 (AKT serine/threonine kinase 1)
- MYC (MYC proto-oncogene, bHLH transcription factor)
- GABRB2 (gamma-aminobutyric acid type A receptor subunit beta2)
- CASP7 (caspase 7)
- GFAP (glial fibrillary acidic protein)
- SEPTIN4 (septin 4)
- ALDOC (aldolase, fructose-bisphosphate C)
- CDKN1B (cyclin dependent kinase inhibitor 1B)
- CCL2 (C-C motif chemokine ligand 2)
- NR3C1 (nuclear receptor subfamily 3 group C member 1)
- NOS1 (nitric oxide synthase 1)
- ANAPC1 (anaphase promoting complex subunit 1)
- SLC17A6 (solute carrier family 17 member 6)
- VCAM1 (vascular cell adhesion molecule 1)
- CX3CL1 (C-X3-C motif chemokine ligand 1)
- IL1B (interleukin 1 beta)
- CALCA (calcitonin related polypeptide alpha)
- RB1 (RB transcriptional corepressor 1)
- RELA (RELA proto-oncogene, NF-kB subunit)
- SEC62 (SEC62 preprotein translocation factor)
- TNFAIP6 (TNF alpha induced protein 6)
- GSTM1 (glutathione S-transferase mu 1)
- CASP8 (caspase 8)
- GDPD3 (glycerophosphodiester phosphodiesterase domain containing 3)
- HIBCH (3-hydroxyisobutyryl-CoA hydrolase)
- ENPP2 (ectonucleotide pyrophosphatase/phosphodiesterase 2)
- SULT1A1 (sulfotransferase family 1A member 1)
- GAD1 (glutamate decarboxylase 1)
- ADORA2A (adenosine A2a receptor)
- INA (internexin neuronal intermediate filament protein alpha)
- GOLGA8B (golgin A8 family member B)
- FGF2 (fibroblast growth factor 2)
- EGR4 (early growth response 4)
- NUP58 (nucleoporin 58)
- GABRG2 (gamma-aminobutyric acid type A receptor subunit gamma2)
- CEBPB (CCAAT enhancer binding protein beta)
- SSR1 (signal sequence receptor subunit 1)
- DDX21 (DExD-box helicase 21)
- F2R (coagulation factor II thrombin receptor)
- MDM2 (MDM2 proto-oncogene)
- TAGLN (transgelin)

Gene set: Muscle Hypotonia
Muscular hypotonia is an abnormally low muscle tone (the amount of tension or resistance to movement in a muscle), often involving reduced muscle strength. Hypotonia is characterized by a diminished resistance to passive stretching. (Human Phenotype Ontology, HP_0001252)
Link: http://ctdbase.org/detail.go?type=disease&acc=MESH:D009123
